Disease: isolated hyperchlorhidrosis
Species: Caenorhabditis elegans
Database: Alliance of Genome Resources disease annotations
Description: A skin disease characterized by excessive loss of salt in sweat resulting in low levels of salt in the blood in the absence of other symptoms that has material basis in homozygous or compound heterozygous mutation in the CA12 gene on chromosome 15q22.2.
Identifier: DOID:0111371
Synonyms: CA12-RELATED CONDITION; carbonic anhydrase XII deficiency; HYCHL
Parent terms: is a autosomal recessive disease; is a inherited metabolic disorder; is a Hyperhidrosis
Evidence codes: IEA electronic annotation

Associated genes (1):
- cah-5 (Putative carbonic anhydrase 5): implicated via orthology, IEA based on CA12 (Hsa)
